PFKL
Homo sapiens, miEAA, NPInter mature

microRNAs (2):
- hsa-miR-149-3p
- hsa-miR-1226-3p
